regulation of cellular response to testosterone stimulus
Sus scrofa, Gene Ontology annotations

Any process that modulates the frequency, rate or extent of cellular response to testosterone stimulus.

Identifier: GO:2000654
Parent terms: is a regulation of response to stimulus; is a regulation of cellular process
Regulates: regulates cellular response to testosterone stimulus
Aspect: biological process
Evidence codes: IEA electronic annotation

Genes annotated directly (1):
- SLC39A9 (solute carrier family 39 member 9): involved in, IEA
